microRNA set: organelle localization (GO:0051640)
Species: Homo sapiens
Database: miEAA, GO Annotations indirect mature

microRNAs (82):
- hsa-let-7f-2-3p
- hsa-miR-1185-1-3p
- hsa-miR-1185-2-3p
- hsa-miR-1228-3p
- hsa-miR-124-3p
- hsa-miR-1250-3p
- hsa-miR-153-5p
- hsa-miR-1827
- hsa-miR-186-5p
- hsa-miR-192-3p
- hsa-miR-192-5p
- hsa-miR-193b-3p
- hsa-miR-19a-3p
- hsa-miR-19b-3p
- hsa-miR-215-5p
- hsa-miR-216b-3p
- hsa-miR-219a-2-3p
- hsa-miR-219b-3p
- hsa-miR-26a-1-3p
- hsa-miR-26a-2-3p
- hsa-miR-27a-5p
- hsa-miR-30a-5p
- hsa-miR-3160-3p
- hsa-miR-3163
- hsa-miR-335-5p
- hsa-miR-34a-5p
- hsa-miR-377-3p
- hsa-miR-377-5p
- hsa-miR-382-3p
- hsa-miR-3929
- hsa-miR-410-3p
- hsa-miR-4320
- hsa-miR-4424
- hsa-miR-4438
- hsa-miR-4468
- hsa-miR-4478
- hsa-miR-4480
- hsa-miR-4482-3p
- hsa-miR-455-3p
- hsa-miR-4649-3p
- hsa-miR-4680-3p
- hsa-miR-4722-5p
- hsa-miR-4768-3p
- hsa-miR-4776-3p
- hsa-miR-4789-5p
- hsa-miR-4793-3p
- hsa-miR-4799-5p
- hsa-miR-484
- hsa-miR-485-5p
- hsa-miR-5089-5p
- hsa-miR-543
- hsa-miR-548av-5p
- hsa-miR-548k
- hsa-miR-548n
- hsa-miR-5582-5p
- hsa-miR-5690
- hsa-miR-600
- hsa-miR-6086
- hsa-miR-647
- hsa-miR-6499-3p
- hsa-miR-6516-5p
- hsa-miR-665
- hsa-miR-6731-3p
- hsa-miR-6746-5p
- hsa-miR-6757-5p
- hsa-miR-6771-5p
- hsa-miR-6793-3p
- hsa-miR-6807-5p
- hsa-miR-6808-5p
- hsa-miR-6842-3p
- hsa-miR-6871-5p
- hsa-miR-6884-5p
- hsa-miR-6893-5p
- hsa-miR-7151-3p
- hsa-miR-7160-5p
- hsa-miR-7977
- hsa-miR-8054
- hsa-miR-8485
- hsa-miR-877-5p
- hsa-miR-890
- hsa-miR-940
- hsa-miR-98-5p
